Organism: Arabidopsis thaliana
Source: Gene Ontology annotations
Aspect: biological process
Evidence codes: IBA biological aspect of ancestor

Genes annotated directly (3):
- arpc2b (actin-related protein C2B): involved in, IBA
- DIS1 (Actin-like ATPase superfamily protein): involved in, IBA
- DIS2 (Arp2/3 complex, 34 kD subunit p34-Arc): involved in, IBA

GO term: actin cortical patch organization
A process that is carried out at the cellular level and results in the assembly, arrangement of constituent parts, or disassembly of an actin cortical patch, a discrete actin-containing structure found at the plasma membrane in cells, at sites of endocytosis.
Identifier: GO:0044396
Synonyms: actin cortical patch organisation
Parent terms: is a cellular component organization; part of cortical actin cytoskeleton organization
